Curated Gene Ontology annotations of one organism
Evidence codes: IDA direct assay

antimicrobial humoral immune response mediated by antimicrobial peptide (biological process, GO:0061844)
- C0HJF8 (Longipin): involved in, IDA in interaction with taxon 615 PMID:27997568; NOT involved in, IDA in interaction with taxon 562 PMID:27997568; NOT involved in, IDA in interaction with taxon 550 PMID:27997568

defense response to Gram-negative bacterium (biological process, GO:0050829)
- C0HJF8: involved in, IDA in interaction with taxon 287 PMID:27997568; involved in, IDA in interaction with taxon 615 PMID:27997568; NOT involved in, IDA in interaction with taxon 562 PMID:27997568

defense response to Gram-positive bacterium (biological process, GO:0050830)
- C0HJF8: involved in, IDA in interaction with taxon 1270 PMID:27997568; NOT involved in, IDA in interaction with taxon 1280 PMID:27997568

defense response to fungus (biological process, GO:0050832)
- C0HJF8: involved in, IDA in interaction with taxon 5476 PMID:27997568; involved in, IDA in interaction with taxon 5482 PMID:27997568; NOT involved in, IDA in interaction with taxon 29918 PMID:27997568

extracellular region (cellular component, GO:0005576)
- C0HJF8: located in, IDA PMID:27997568

Organism: Acutisoma longipes
